Organism: Mus musculus
Source: Mouse Genome Informatics, Mammalian Phenotype annotations of single-gene genotypes

Genes whose perturbation gives this phenotype (3):
- Npc1 (NPC intracellular cholesterol transporter 1): Npc1<m1N>/Npc1<m1N> PMID:12528192
- nr (nervous): nr/nr PMID:3678603
- stu (stumbler): stu/stu

Phenotype: abnormal Purkinje cell focal axonal swelling
any anomaly in localized enlargements of the axon of a Purkinje cell
Identifier: MP:0014330
Synonyms: abnormal Purkinje cell axonal torpedoes
Parent terms: is a abnormal Purkinje cell axon morphology
